Organism: Canis lupus familiaris
Source: Gene Ontology annotations
Aspect: biological process
Evidence codes: IEA electronic annotation

Genes annotated directly (3):
- CAPN2 (calpain 2): involved in, IEA
- PSEN1 (presenilin 1): involved in, IEA
- ADAM10 (ADAM metallopeptidase domain 10): involved in, IEA

GO term: protein catabolic process at postsynapse
The chemical reactions and pathways resulting in the breakdown of a protein at a postsynapse.
Identifier: GO:0140249
Parent terms: is a protein catabolic process at synapse
